Organism: Mus musculus
Source: MSigDB 2026.2.Mm, Mammalian Phenotype Ontology

Members (5):
- Col19a1 (collagen, type XIX, alpha 1)
- Gucy1b1 (guanylate cyclase 1, soluble, beta 1)
- Lmna (lamin A)
- Spry2 (sprouty RTK signaling antagonist 2)
- Tbc1d32 (TBC1 domain family, member 32)

Set: MP_DILATED_ESOPHAGUS
an expansion in the lumen volume of the part of the digestive canal through which food passes from the pharynx to the stomach
Exact source: MP:0004548
